Organism: Mus musculus
Source: Enrichr library miRTarBase 2017
Set type: experimentally supported targets of a microRNA
Resource: http://mirtarbase.mbc.nctu.edu.tw/

Genes (9):
Prrg1, Ngfr, Itgav, Dnaja1, Cdc42bpa, Snx27, Ptpre, Creb5, HLA-A

Gene list: mmu-miR-1968-5p
